Organism: Homo sapiens
Source: KEA3, ARCHS4.coexp library
Content: genes co-expressed with the kinase across public RNA-seq samples

Co-expressed genes (300):
MYPN, CALML6, CTNNA3, RAD23A, APOBEC2, PTP4A3, SPTB, ASB2, PPP1R3A, SYNM, PDLIM5, SVIL2P, COX6A2, MB, MYOZ1, ACTN3, MACROD1, CASQ1, TBX15, BIN1, FNDC5, CAV3, PACSIN3, KLHL40, SAMD4A,
KBTBD12, LRRC39, SMCO1, PYGM, SPEG, CLIC5, MEF2D, FLNC, PPARGC1A, MYL1, DNASE1L1, RASA4B, FXYD1, PGAM2, STBD1, TNNC2, LDHD, NEB, MYOM1, SGCG, PFKFB1, PADI2, LDB3, TXLNB, ABLIM2,
MYH7B, FHL3, SRL, LMOD2, FYCO1, TMEM52, FABP3, VWA8, GYS1, YBX3, PPP1R12B, USP13, ASB11, DUSP26, GAMT, STAC3, HSPB6, IDI2, TRIM54, ATP2A1, HMCN2, SMTNL1, CA3, ANKRD23, PHKA1,
HHATL, PLN, CPT1B, NRAP, ASB15, NFE2L1, SGCD, CAPN3, ADPRHL1, TNNT1, DMD, LRRC20, ENO3, PPP1R1A, PLPP7, FILIP1L, MFN2, ATP1A2, SLC20A2, BTBD1, WNK2, ALPK2, SSPN, STYXL2, HRC,
FBXO40, CACNG6, NOS1, OPTN, RTN2, PDE4DIP, JPH1, DVL1, DUSP29, SYNPO2, RPL7P3, TRIP10, DCAF6, RPL3L, DEPTOR, CORO6, NFIX, XPO4, UNC45B, SHISA4, KLHL41, ALPK3, ANKRD39, TNNI2, TMOD4,
DHRS7C, TBC1D4, KLHL34, PRKG1, SYPL2, ASB10, KIF1C, TCEA3, MYLK2, ZBTB47, RAPSN, CLTCL1, PRSS42P, SVIL, CFL2, FITM1, HSPB8, UBR3, RBM24, S100A1, SGCA, KCNJ12, ZYG11B, PPP1R3C, HSPB7,
MYBPC2, MYOT, FHOD3, RNF123, MYL2, TRAK1, PROB1, RYR1, DYRK1B, AGBL1, PRKAG3, ZNF106, TACC2, PKIA, SYNPO2L, NNT, SEMA6C, SYNPO, FBXO32, NT5C1A, KLHL30, COX7A1, LRRC14B, PHKG1, MYBPC1,
MSS51, DDIT4L, MYOM3, PRKAA2, FHL1, MAST2, KLHL31, NEXN, MYF6, SMTNL2, CASQ2, LRRC2, PINK1, ITGA7, NDUFS1, TCAP, AGL, MYO18A, CAP2, LRRC30, PDLIM3, DES, DUSP13B, YIPF7, SMYD1,
MYL3, MAP4, PERM1, ACTA1, PRKACA, EEF1A2, PEBP4, SLN, TPM2, MYOZ2, PLCD4, UCP3, SCN4A, MYADML2, TRIM7, ATP1B4, PGM1, CACNG1, COQ8A, PRSS45P, AK1, KIF13A, PFKM, ACTN2, SRPK3,
IDH2, FBP2, MYL11, CYB5R1, PRSS44P, MAMSTR, TNNT3, ATP2A2, EHBP1L1, VGLL2, PGPEP1L, POPDC2, LBX1, CMYA5, SH3BGR, JPH2, GRIP2, MUSTN1, CLCN1, FILIP1, CACNA1S, CAVIN4, ART1, XIRP2, ART3,
RASA4, DUSP3, HJV, MYH7, ADSS1, ESRRA, MYH1, MAPK12, SLC25A12, MYH2, OGDH, GPD1L, RHOBTB1, TTN, SNTA1, ASB5, ACHE, RRAD, KBTBD13, TNNI1, CASTOR2, LMCD1, MYOM2, CKM, SMPX,
CACNA2D1, MYOZ3, ECPAS, ACO2, SLC25A4, PPP2R3A, TRIM63, TRDN, PPP1R3B, CKMT2, PPP1R27, ABRA, SCN1B, ANKRD2, KLHL38, XIRP1, TMEM38A, KCNJ11, TNNC1, CAND2, AMPD1, CSRP3, NMRK2, MYO18B, MLIP

Kinase: OBSCN (obscurin, cytoskeletal calmodulin and titin-interacting RhoGEF)
